Set: Norovirus Hu/GII.6/HS245/2010/USA protein p48 (gene: POL)
Species: Homo sapiens
Database: Enrichr library Virus-Host PPI P-HIPSTer 2020
Set type: human proteins that interact, or are predicted to interact, with a virus or viral protein
Resource: http://phipster.org/

Genes (47):
BAG3, C1RL, LILRB1, YWHAZ, STAT1, SFN, YWHAE, ELAVL1, PRSS55, EZR, MASP2, PRSS29P, CSNK2A1, YWHAB, EGFR, GZMB, YWHAQ, KLK10, RBL2, CTRL, CTRB1, PFAS, KLK13, CD8A, YWHAH,
MSN, STAT3, GRB2, RBL1, ESR1, KLK11, CTRB2, GSK3B, PRSS53, APP, KLK4, RB1, FN1, PRSS36, HSPA5, HABP2, VCAM1, ARHGEF4, SRC, ATM, TMPRSS9, YWHAG
